Compound: PD243407
Species: Homo sapiens
Database: Probes & Drugs

Targets (5):
- ACHE (acetylcholinesterase (Yt blood group)): biochemical pActivity 4.87
- CYP73A16: biochemical pActivity 4.89
- IAP: biochemical pActivity 5.35
- BCHE (butyrylcholinesterase): biochemical pActivity 4.3
- PPO2: biochemical pActivity 6.0
